HULC complex
Candida dubliniensis CD36, Gene Ontology annotations

A ubiquitin ligase complex that contains two RING finger proteins, which have ubiquitin ligase activity, in addition to a protein with ubiquitin-conjugating enzyme activity; catalyzes the ubiquitination of histone H2B at lysine 119 (or the equivalent residue). In Schizosaccharomyces the subunits are Rhp6, Shf1, Brl2/Rfp1 and Brl1/Rfp2.

Identifier: GO:0033503
Parent terms: is a ubiquitin ligase complex; is a ubiquitin conjugating enzyme complex; part of chromatin
Aspect: cellular component
Evidence codes: IEA electronic annotation

Genes annotated directly (2):
- RAD6 (E2 ubiquitin-conjugating protein): part of, IEA
- BRE1 (E3 ubiquitin-protein ligase): part of, IEA
